Organism: Schizosaccharomyces pombe
Source: Gene Ontology annotations
Aspect: biological process
Evidence codes: IDA direct assay

Genes annotated directly (1):
- myh1 (DNA adenine glycosylase Myh1): involved in, IDA PMID:9737967

GO term: depurination
The disruption of the bond between the sugar in the backbone and the A or G base, causing the base to be removed and leaving a depurinated sugar.
Identifier: GO:0045007
Parent terms: is a base-excision repair, AP site formation; is a DNA modification
